Pathway: methylthiopropionate biosynthesis
Species: Mus musculus
Database: MouseCyc, ConsensusPathDB

Genes (1):
Adi1
